Organism: Gallus gallus
Source: Gene Ontology annotations
Aspect: cellular component
Evidence codes: IEA electronic annotation

Genes annotated directly (1):
- LAMA5 (laminin subunit alpha 5): part of, IEA

GO term: laminin-521 trimer
A laminin complex composed of alpha5, beta2 and gamma1 polypeptide chains.
Identifier: GO:0043260
Synonyms: laminin-11 complex; laminin-521 complex
Parent terms: is a laminin trimer
